# potassium ion binding

Organism: Xenopus tropicalis
Source: Gene Ontology annotations
Aspect: molecular function
Evidence codes: IEA electronic annotation

Binding to a potassium ion (K+).

Genes annotated directly (3):
- pkm (pyruvate kinase M1/2): enables, IEA
- kcna4 (potassium voltage-gated channel subfamily A member 4): enables, IEA
- pklr (pyruvate kinase L/R): enables, IEA

Identifier: GO:0030955
Synonyms: K ion binding
Parent terms: is a alkali metal ion binding
